Organism: Saccharomyces cerevisiae S288C
Source: Saccharomyces Genome Database phenotype annotations

Genes whose perturbation gives this phenotype (2):
- RAD9 (chromatin-binding protein RAD9): reduction of function, classical genetics PMID:17248715
- RAD6 (E2 ubiquitin-conjugating protein RAD6): reduction of function, classical genetics PMID:17248715

Phenotype: mutation frequency: decreased (nitrous acid)
Parent terms: is a mutation frequency: decreased
